# pituitary (part 1 of 3)

Organism: Homo sapiens
Source: Harmonizome dataset GTEx Tissue Gene Expression Profiles
Set type: tissue
Association: gene-tissue associations by differential expression of gene across tissues
Measurement: gene expression by RNA-seq

A small oval endocrine organ that is attached to the infundibulum of the brain, consists of an epithelial anterior lobe joined by an intermediate part to a posterior lobe of nervous origin, and produces various internal secretions directly or indirectly impinging on most basic body functions. (BRENDA Tissue and Enzyme Source Ontology, BTO_0001073)

High expression (5269):
TRHR, CHST8, PPIAP3, CT45A6, SMPD4, BCDIN3D-AS1, CSHL1, PCSK4, DDX39AP1, XRCC1, MIR4793, SUDS3P1, DPH1, LHX3, TAPT1-AS1, GPR61, MYO15A, SUPT5H, PLD3, RPL30P11, AMH, IGSF1, DMRTA2, EXOC3-AS1, FSHB,
TRAPPC9, CERK, MROH8, ODF2, FLVCR1-DT, EGFEM1P, CCNQ, POLR3A, TAC4, BPIFB3, BPIFB4, POU1F1, HARS1, SCFD1, LZTR1, TP53BP1, RFX1, FAM230A, BAIAP3, SAP130, MAGEF1, DNAJC9-AS1, C21orf58, COL11A2, DIABLO,
GPR50, C1orf122, TNRC6A, TXNL4A, GH1, GH2, KRT126P, CGA, NDUFAF2, CELSR3, RPL9P5, LHB, OR10G3, GAPDHP20, CSTF3, NEUROD4, HAX1, MED8, AMPD2, KMT5C, TPH2, RTEL1, EXOC3, P4HTM, HFM1,
GORASP2, GJB7, FNDC3A, NPTX2, TTC3, PRDM10, GNAS, GNRHR, PRDM10-DT, NALF1-IT1, NISCH, C14orf39, HCFC1-AS1, OGFOD1P1, TMEM214, CHKB-DT, SEC13, AP3D1, PRL, PEX16, LRRC56, ATG13, TBX19, EMC10, ABHD16A,
TMEM244, RAX, GAL, RBBP4P5, LINC00880, TMEM248P1, SEPTIN14, ZBTB9, TSHB, GOLGA2, GOLGA3, SIX6, TTC3-AS1, TUFMP1, BRWD1-AS1, SEC61G, ARFGAP1, RMC1, RALGDS, POMC, IFT27, PGK1P2, SLC25A14, GHSR, TGFBR3L,
PAXBP1-AS1, FAM174A, GHRHR, COG7, COG6, CRIPAK, CHLSN, AP3B1, MIR7-3HG, ERLEC1, ASIC4, GPR50-AS1, DPCD, MAFG-AS1, GCK, C16orf90, RAD17, YIPF2, ANKRD26P1, OTOG, HTATSF1, FZR1, URB1-DT, MBTPS1, IFI6,
ASPSCR1, AHI1, QSOX2, ZSWIM8, ZNF37A, NKX1-1, BET1, AGO3, ETFRF1, ZSCAN22, EIPR1, CRHR2, ARPC3P2, C17orf100, TRRAP, YIPF6, ARMC12, GNB3, HDGFL1, OVOL3, ZNF674-AS1, FAM186A, KIAA0586, ARHGAP36, ASS1P1,
OR13C5, OR13C2, COL22A1, LRP2BP, ZP1, ZSWIM2, MED26, HLA-G, NBAS, TRIM66, GBF1, COQ8B, CUTA, FBXO16, DZIP3, ZBTB20, NPIPA1, VN2R17P, CITED1, SEC16A, IFT20, ATP5F1E, FAM53A, CCR10, MPHOSPH9,
OTOS, LAGE3, CUL7, PPP1R3E, ATAD3A, HYI-AS1, FOXK1, GDF9, MCTS1, ZFR2, KRT18P23, FBXL9P, JTB, SSBP4, LINC00558, FAM27B, FAM27E3, MADD, STX1A, UBTFL1, HDAC6, GRM6, DGKK, TMEM263, RASA3-IT1,
SRP54, NNAT, CIRBP-AS1, FAM156B, TUBB8P8, GBA1LP, PKD1P5, EFL1P1, BRD8, SEPTIN7P9, EP400P1, SPATA2L, AP1G2, ACE3P, KRABD3, C1GALT1C1, CEP126, NELFCD, NUDT14, CDKN2A, SGSM2, LMX1A, PLET1, MTG2, DCTN3,
WDR97, MIR339, KPTN, ATP8A2P2, TOLLIP-DT, UBA5, MIB2, SYMPK, CFAP20, DHPS, PROP1, NPIPA8, ZNF23, KRT8P30, PHC1P1, KBTBD3, AVPR1B, FLVCR1, COPA, CHRNE, FAM163A, LIN28B, SPACA1, NPIPA5, RADX,
SNORD84, NME1-NME2, ZBED5-AS1, CLEC16A, HLCS, MED24, CTBP1-DT, AK9, PPP1R11P1, SPATA45, FAM156A, WRNIP1, ZC3H8, EOLA1, AAAS, NENF, CICP3, C8orf76, PRR14L, ZNF204P, LRRC37A, TMIE, DBX1, JAG2, C8orf74,
SYNGAP1, PKD1P1, MIR5004, TSC2, NPRL2, LINC00265, TZMP1, MBD1, SURF2, CAMTA1-IT1, CES4A, ZNF404, CNPY2, IFT172, LRRC37A2, AURKAP1, PPP1R37, MIR659, UBE2Q1-AS1, FBXO33, SMG7-AS1, CRHR1, FSIP1, PHC1, L3MBTL1,
PCGF1, IL17RC, CBARP, WDR17, SWI5, TSTD3P, UNC79, DNAJC3-DT, PTPN23, COL9A2, FICD, ZNF667, IFT80, CNOT10, NLRP1, PRKAR2A-AS1, RGPD3, C2orf15, EOLA1-DT, MAGED1, CENPBD1P, AKIRIN1, NUTM2B, SERTAD4BP, SIRT3,
UBN2, GAPDHP69, TCEAL8, CTBP1, TRAPPC12-AS1, KRT8P15, BET1L, RING1, ISCA2P1, SPPL2B, NRG3-AS1, TSNAXIP1, PLA2G12AP1, RHBDD2, ZNF780B, TLE4, FBXL15, CBX5, BRF1, LINC00334, REC8, CFAP36, TMC2, LINC00632, COG1,
VWA7, ZNF74, C2orf66, SLC6A5, CBX8, MANSC4, GGT7, DNAL4, ANKRD39, UBL5, APOOP4, CICP9, MIR4453, GNRHR2, PRPSAP2, GAGE10, MAPK8IP3, ZNF132, THAP7, SLC30A9, ARMCX2, MIR671, BRD3OS, PPP6R2, C2orf81,
ABHD10, DRC12, ATP13A2, MIS18A-AS1, ABCC5-AS1, FAM215B, LZTFL1, DSCAM-IT1, VARS1, FKBP2, PFDN2, CICP16, POMT2, THAP2, ENPP7P9, CPSF7, GPR180, OR13C9, ZNF84, PDCL3P4, FAM131A, ZNF713, EMC9, ZBTB49, RPL17P1,
NXF2B, KRT18P24, CLDN12, SEMA4F, HMGB3P12, ASMT, NAT16, UVSSA, MARCHF9, MELTF-AS1, PPP1R26, BLTP1, WDR5, REPS1, RPL21P43, FAM27E2, PRR12, DHX30, TRMT11, RGPD5, RXRG, OSCP1, SKIC8, NPIPA2, INTS1,
STRAP, DICER1-AS1, INSM1, IL4, ALK, STPG1, PILRB, ARL1, POMT1, CFAP119, UBA6, PLAGL1, CAMTA2, PKD1, COMMD9, SLC38A10, SH3GLB2, RNU2-7P, ZC4H2, PPFIA1, GMPPA, CCDC7, PLXNA3, GPR19, RPS4XP21,
DGUOK, UFC1, GOSR2, AGAP12P, PUS7L, ZFPL1, DUSP18, KCTD19, MEG8, SAGE1, TRIM64EP, COX17P1, MIR4800, RNF224, JPX, DRD2, BTF3P2, EBLN1, NUTM2E, SPATA24, C19orf81, CBX3P4, CDK5RAP3, MKRN5P, C9orf163,
TBC1D31, PMVK, AGAP14P, FAM86B3P, SNAPC4, NCOR2, MRPL57, ARC, CHD5, DPRXP7, B3GAT3, ZSCAN1, PARD6A, MAMDC4, WDR88, RIMBP2, FOCAD, NPIPP1, EIF3J-DT, FAM86FP, NPM1P47, MFSD11, CARMIL3, PRRT3, RABAC1,
TMEM107, BBS4, ZNF283, RNY1P9, ZNF157, LRRC74BNL, EME2, ZDHHC11, BTF3P14, RAB28, HDAC5, CFAP58-DT, WDR54, SNORA32, GSE1, MAGEL2, FAM120AOS, CLDN25, GTF2H4, MANEAL, SPATA46, HCG18, FCSK, PLA2G12A, TEX38,
NRG1, FOXO6, ZFYVE27, MORN2, NAALAD2, ATP5MC1P1, ASCL1, CETN3, PVRIG2P, DPPA4, ZNF667-AS1, SLC10A4, RNF212, PIERCE2, CLDN9, MSANTD4, C4orf33, IQCE, NAA35, EXTL3-AS1, TMEM186, ABCB8, HES6, ZNF222, FAM230C,
LMBR1L, NANOGP5, RTBDN, SUPT6H, GOLT1B, PARP6, IWS1, CATSPER2, GALR1, FANCL, PACRG, DTD1, NPHP1, TRPC3, COPS4, GTF2A2, AGAP9, NSUN6, C2CD4A, C1orf226, NELFE, ANKRD26, RINT1, MCF2L-AS1, TDRD6,
AGAP6, RPGR, MIR296, PCNX2, CEP164, RTL5, PRSS36, EIF4A1P8, DLGAP2, GPR68, CMIP, SIX3-AS1, FAM50A, C2CD2L, PEX5, DPP7, MRPL20, LMLN, SELENOK, ZNF324, ADCK1, FBRS, NUP58, RPL9P25, NPHP4,
GLT8D1, KCNJ6, VARS2, NPIPA3, PCSK1N, MRPS21, SPMIP7, MEAF6, WFIKKN1, SLC4A8, CCDC62, ERICH6B, FAAP20, PPIP5K1, MIR499A, TSLIG1, CPT1C, ZNF859P, CALY, RABL6, WASHC3, CICP22, ASMTL-AS1, TMEM175, FAM219B,
CFAP91, NIPA2P4, TCF25, HSF4, GTF3C1, SHANK2-AS1, PPP1R8P1, ELOF1, FBXO15, CCDC24, ASH1L-AS1, NCAPH2, MEG3, ULK1, LHX4, VGF, HTN3, BBS5, FAM27D1, IQCJ, SPAG16, DENND6B, PATE2, ATXN2L, CIBAR1-DT,
ANKS3, C16orf82, SLX4, MIR3188, YIF1A, OR5M4P, ARHGEF11, HUWE1, ARHGAP33, HNRNPCP4, OR10AD1, SLC39A9, HAR1B, OSBP2, GRID2IP, GNAS-AS1, ANKRD7, MIR6080, MIR3198-2, NOP14-AS1, TMEM129, CPA5, CDKN2A-AS1, ERVK3-1, MAGEH1,
EFHC1, RUSC1, STAG3L5P, UBA52P6, SKIC3, PTOV1, SCML2P2, SALL4P7, MARCHF11, HPS4, VWDE, ZNF419, ZFHX2, PSTK, ZSCAN32, KISS1, MIR3936, SEC22A, L3MBTL2, ABCA11P, CCDC93, GRK4, THAP12P1, SLC25A5P1, LRRC10B,
TBC1D32, MORC1, BAALC-AS2, UBE2Q1, SDHAF1, DCAF4L1, CELF3, CHMP2B, PPFIA3, FIMP1, LMF1-AS1, DGUOK-AS1, PTOV1-AS1, AP3B2, HCG4P8, RPS6KL1, TSPEAR, GPR148, SMG5, UCMA, NME7, ZNF585A, KRTAP5-1, THAP7-AS1, SCG5,
EDC4, MLH1, C8orf17, PLEKHA3, HMGN5, TOB1-AS1, IFT43, ACYP1, FAM47C, HRK, SCNN1D, ENPP7P1, LINC00269, SLC35A1, FNDC9, BSN-DT, TECTA, ZNF441, LIN7B, SAXO5, B9D1, ZNF620, ADAM6, GPKOW, PCDHA2,
TNK2, IGSF22, DNAAF5, CNGA2, LINC00242, AEN, RELL2, TAF6L, SPRED3, MTRFR, GARIN1A, FAM86DP, NALF1, C2CD5, SLIT1, APOL2, PSMG4, LCN9, UCHL1-DT, LINC00665, MED31, CNGA3, RNA5SP365, COX8C, CCDC30,
EEF1B2P1, CDKL4, FAM86B2, NRG1-IT1, MLLT6, DOP1A, ZNF781, EIF5AP3, ULK3, MIAT, PPP2R2DP1, MIR564, ARF1, MBD5, FKRP, FBXL14, KRT40, GAPDHP38, LETM1P2, ATP13A3-DT, DGKZ, SGTA, MYPOP, NXF2, GCN1,
SEC31B, RMRP, CCDC191, SPAG6, EOLA2-DT, ZNF576, CCDC154, POFUT2, SIX3, HCG17, OGFOD3, CSRNP2, WBP1, DIRAS3, ZNF133, PBXIP1, P3H3, SF3B5, MRPS18CP6, TIGD4, SLC7A14, ERMAP, PTPRN, PHPT1, ZNF142,
FAM228B, CCDC181, ZNF890P, RPH3AL, ST7-OT4, LINC03042, SNORD91B, PRSS53, SNORA38, ATP5F1AP3, FAM90A1, HSPA13, MDH1B, C5orf63, KSR2, ZNF717, OLMALINC, FNDC7, FAM230B, DXO, HERC2P2, SPCS2P1, RPS19P1, RPGRIP1L, SUGT1,
AKAP9, RPA3, SETP20, RPL5P32, HMGA1P8, ZNF287, AP4M1, ZNF821, TTLL1, VWA5B1, NEXMIF, DMRTC1, EID2B, HOOK2, DZANK1, MTUS2-AS1, SLC39A7, NAA40, GLIPR1L1, OSBPL2, CLBA1, FKBP14, CFL1P6, TTC12, COPG1,
ACAP3, ENO1-AS1, LINC00663, SZT2-AS1, MIR1539, C2CD3, IMMP1L, YTHDF3-DT, LEKR1, STXBP5-AS1, LRRC34, DMRTC1B, RPS7P14, SP3P, IGFL4, CHPF2, MRPL17, LINC00237, RASSF8-AS1, SCN3B, PKD2L2, CTCFL, OR7E4P, ALG3P1, ABCA7,
ARHGAP19-SLIT1, RGPD8, SSR4, PPP5C, OSGEPL1-AS1, ACTR3BP4, RPL31P2, TEX9, ERCC3, RPL9P29, DSCAM, CPEB1, COX17, CRYGC, DMXL2, MUM1, SAMSN1-AS1, RAX2, MAP6, FFAR4, NDUFA3P1, ASIC3, ERCC6, HNRNPDLP4, CRYBB2P1,
CPNE7, STK36, TMX4, HDAC11-AS1, ZNF512B, CDK10, SLC45A4, CRMP1, GJD2, SCG2, UNC13A, ZNF454, FAM66A, ZNF473, PCDHB1, CCDC66, IBSP, ZNF10, SLC35E2B, DFFB, HIVEP1, D2HGDH, JAKMIP3, TRBV20OR9-2, ZNF540,
COMMD5, STK11IP, MBD6, INTS3, LCMT1, SGSM1, DPM3, NME3, TMEM179, PPP1R26-AS1, STK24-AS1, THUMPD3-AS1, FASTK, TPSP2, USP27X-DT, MIR548AN, KRT42P, RIIAD1, VPS8, ARV1, SUPT7L, IQCH, MON1A, PELP1, CFAP70,
ZMYND12, NKAPP1, SLC10A5, ZEB2P1, PJVK, COMMD3, TMA7, CABYR, MAPRE3, ZSCAN10, SNU13, MARCHF10, DRC4, PYGO2, ZNF248, SMARCE1P6, SPATA7, INO80B, SLC35E1P1, C1orf50, SEZ6L2, MEG9, STK33, LIN28A, MED19,
TUBGCP4, SLC22A17, CNOT3, SDCBP2-AS1, ZDHHC11B, UBE2O, ABHD14A, SCAPER, PDCL2, NPBWR2, DNAJC27-AS1, ATP8A2, SLC25A27, PER3, GPR149, KRT8P48, MXD4, MAGOHB, TVP23C, SETP10, PRKRIP1, TTC21A, KCNH8, AKAP8L, B4GALT3,
STAT4, SLC35G2, DGKZP1, TMEM61, DEPDC4, CFAP410, RALGAPA1, DNAH14, CHGB, DROSHA, POMGNT1, SLC17A6, ZFP41, GUSBP8, IFNLR1, ARHGAP5-AS1, C20orf204, MIR770, HCN3, SMKR1, FHIP2B, YTHDF1, ARRDC1-AS1, DMBX1, SPCS2P3,
PODXL2, ZNF76, IFT22, HCG9, PIK3R2, CDK5R2, POGZ, SLC36A4, TIMM17B, SPDYE3, CCDC13-AS1, CUL4B, FAM86B1, DEFB109A, PHTF1, DRG2, CLHC1, ENO4, CLCN6, NICOL1, RAD17P2, TCTN1, DLG5-AS1, FRY-AS1, NUDT2,
CXXC4, LRRC9, MOK, NTS, LHFPL1, NEURL4, SDR39U1, GCNT1P1, NXF1, KHDC1, AFF2, SPIN2B, KRT18P6, TMEM42, SLC26A11, MNT, ZNF184, NOXRED1, THAP5, SDHAF4, RLN2, BRAFP1, CHCHD5, SRP19, PPP1R16A,
PRSS30P, TRMU, GRIPAP1, TMEM177, FAM66B, TRPC7, ZNF491, ATP6V1E2, TUBGCP6, ZNF638, LINC00616, ZNF497, GPR173, MRPS17, HNRNPA1P16, PRPF19, EFCAB8, IFT46, TMEM198, BCRP8, MRPS26, LHFPL4, RPL7AP14, ZNF510, CSH2,
VAMP4, SEPTIN14P20, CCNB3, LINC00471, HNRNPCP3, SLC38A12, ETV5, LIG4, BBS9, RPS20P2, VPS54, LYSMD2, ETV4, MMS19, NUCB2, NTN5, NRN1L, TSLIG3A, TP53I13, ZRANB2, DHX40, ESRRAP2, MROH7, PAPOLB, FBLL1,
MAP9, FBXW8, SSTR5, ABCC10, FIS1, NUP210L, PIWIL1, LNP1, TUBB3, CFAP95, CFAP92, LINC00678, HCG14, SPPL2C, RCE1, CNOT10-AS1, LRRC37A3, MED15P9, BEX1, PCGF2, ASNS, GARIN1B, SAMD15, DEFB135, FAM227A,
RPSAP9, ZNF772, EIF2AK4, TRAPPC4, TRIM26BP, CGRRF1, FCF1P1, LY6G5C, ODAD3, TCEAL6, KCTD13, IL12B, DHX57, MTOR-AS1, ANKRD33, CSH1, ATAD3B, TEX13B, USP17L11, ANKK1, CFAP44, SMIM18, NYAP1, CATSPERE, PCLO,
ZBED8, CGB2, NT5M, COPB1, P3H1, LRFN3, ZCCHC9, OR4A47, SERGEF, U2AF1, SLC24A5, PANK4, TTC3P1, FAM238C, GSTM3P1, ZNF112, NGB, GPR3, FAM66D, RPL12P41, TBC1D29P, GRAMD1C, EBNA1BP2, USP20, CSTPP1,
RSRP1, ATAT1, PVALEF, CELF6, JHY, SLC16A6P1, STX16, SEC11C, TMEM63C, POLL, COPS7A, IFT122, CTAGE12P, RRP36, GPS1, CTBP2P6, CNOT9, C15orf61, NKX2-2, IFT88, DUXAP1, ARMC2, THOC1, MC1R, UQCC6,
XKR7, SZT2, RAB3B, MIR568, MDP1, ZFTRAF1, LINC00355, C15orf32, HMGN2P41, CRYBA2, RPS3AP29, NAT14, EZHIP, PI4KAP2, TBC1D20, MAP2K4P1, MSI1, EIF3LP3, MAGEC2, SPATA33, TSPAN19, C10orf88, RPS3AP2, ABCC8, LRRC37B,
CYB5D2, TMEM270, NTAQ1, SNHG10, C19orf18, TMED1, ASMTL, VPS13C, SYT17, EEF1A1P24, RNA5SP242, TTC23L, NPAS4, DNALI1, DDX25, C11orf65, IST1, NBEA, IQCC, ARL6, ROMO1, GNG5B, GCC2, ZNF861P, ZMAT1,
ASB16-AS1, ANKRD54, RUSF1, CGB1, LYPD1, TUBB8P10, ICA1L, SF3B2, GBA1, STPG2, ABCB9, OR7C1, ZBED11, RPS27P25, MORN4, SLC25A22, ALG1L12P, KIAA0319L, ROPN1L-AS1, ZNF417, A1BG-AS1, MPC1L, KRIT1, SPATA6L, SYT5,
JKAMP, ZNF236, RBCK1, ZC3H11A, MATCAP1, LYRM4, NOXA1, CDK20, ACD, SDR42E2, PNMA3, C19orf53, SNHG9, BBS1, ZNF876P, CADPS, FAM217A, KIF9-AS1, UBE3D, ZNF814, TMED8, HSP90AA5P, USP32P1, PITPNM1, TERF2IP,
MCF2L, CCDC74A, THUMPD3, DRD4, PMS2P1, FAM85B, SPCS1, RASA4CP, KLHL29, UNC80, BEX5, CFL1P1, CTU2, PLPP5, CERCAM, SPA17, SKOR1, MTND5P19, FAM153CP, ZNF483, ANKRD60, CC2D1A, RGS11, STAT2, TNRC6B,
IFT74, NACAD, PXYLP1, MIR4523, ZSCAN5A, CDIPTOSP, IMMTP1, ATP5F1EP2, BEX2, STRBP, SLC6A17, ILF3-DT, SUCO, PTPRN2, GOSR1, GNG8, ZFP14, PRSS50, FAM90A25P, AGBL4, VN1R107P, DENND5B-AS1, ELF2, COPB2, WDR19,
RNF25, DEUP1, ZNF789, DNAI1, COL6A6, LINC00106, TUBB8P11, USP11, KCNJ5-AS1, ST7, HERC2, PUSL1, MIR29B2, RAD54B, EIF2B5, OBSCN-AS1, FAM201B, RPL21P121, CREB3, LINC00683, PDXK, PAF1, CFAP206, ZNF571, DTX3,
RPL23P2, NUMBL, WDR90, LRRD1, TTC5, LINC00229, PIDD1, ENPP7P4, FAM182B, NKX2-2-AS1, ANKRD42, GPR135, DDX50P2, CCDC74B, PCAT6, OTOGL, ENTPD6, EPCIP, SKIC2, GOLGB1, VWA3A, GTF2IRD1, ATP6V1G1, SEC24C, WDR13,
HDHD5-AS1, CCDC61, HYDIN, SLC25A52, TBC1D30, KLHDC9, FBXL8, LRTOMT, ESCO1, PCDHA8, TMEM25, FARSA, SLC2A11, FATE1, ZNF580, MAP2K2, MIR5010, CRYBB2, RFPL3S, PCBP3, ERICH6, RGPD4, MTMR9LP, GLUD1P3, NOL4,
CAPS2, TNFRSF25, NMD3P1, NAP1L1P1, SUGP2, RNU1-16P, BAIAP2-DT, TTLL13, HAGHL, BNIP1, MYEF2, RPL23AP10, CCDC157, PICK1, TIGD7, DLL3, TBXT, GON7, FAM171A2, TMEM196, NUP62, CHCHD7, XRRA1, RHPN1, SALL4P6,
DUSP8, RFX4, TRO, CT45A1, PITPNA-AS1, SVBP, AAGAB, RPS6KA6, YBX1P8, DYRK4, ACOT7, PCDHA6, SKP1P1, CINP, TARBP1, ZNF711, MT1P1, C1QTNF8, DKFZP779L1853, SAMD11, APOL4, TAF6, ZNF653, ROCK1P1, SLC66A1,
MIR3934, EOLA2, ZNF793, CTXN2, SFI1, ZMIZ2, NSG1, U2AF2, SLC35A2, EIF4A2P2, BICDL1, ZNF140, CATSPERT, TDRD5, ZNRF2P3, HYDIN2, C8orf44, TMEM39A, SOX3, TMEM216, DSCR9, DNAH7, GIGYF1, MAST1, PAN2,
NAT9, TP53TG3C, M1AP, PYCR3, PTGES2, CCNA1, ADGRD2, TMEM184B, TRPC4AP, TULP3P1, ANAPC5, TMUB1, VIPAS39, RBM10, PIGQ, EFCAB6, POLR2I, CCDC163, SAXO4, SUGP1, DUXAP7, LOXHD1, RNMT, PPM1AP1, SVIP,
WDR25, KDM1A, SLC2A1-DT, SPATA4, CSRNP3, PCP4L1, HMGB1P7, PNPLA5, LINC00886, AMZ2, UBE2M, VMO1, TTBK1, MRPL51P2, KCNH3, ZKSCAN7, AFG3L1P, KLHDC10, LINC00954, PCDHB17P, TMEM234, FAM229B, SNAI1P1, PDE6A, CFC1,
SPSB4, ORC4, ZFP37, NFE2L3P1, CXorf58, TCEAL5, TBC1D3H, VN1R10P, MZF1, NPDC1, UPF3AP3, CALCB, FAM227B, TMEM130, NOL3, REPIN1, RPS4XP16, TBC1D3B, WDR59, FTLP8, ZNF544, ANKRD20A4P, TP53TG3D, MAGED2, RHNO1,
PCSK1, PHF1, UGDH-AS1, THRB, RSPH9, LINC00662, FBXO2, STRCP1, FAM41C, RNY4P11, ZNF786, SANBR, PRR7, ARMCX3, FBXL2, TUBBP5, CYB5R5, LINC00052, TMEM191C, ZNF385C, RNU12, LRRC27, GTF3C5, ZNF226, GPHA2,
H2BC15, SSPOP, RPS3AP4, RHCE, RAB36, MIR7162, USP17L6P, AKAP3, POM121, AGAP3, ZNF513, ERVK13-1, KCTD17, ZNG1C, EXD3, CFAP47, UCN, C9orf43, MIR1250, BCAS2, EEF1A1P36, COPZ1, RCOR2, PGAM1P7, RIC3,
KLC2, ATPSCKMT, DNAI7, TNKS, SNORD11B, MCEE, ATP6V0E2-AS1, DCDC1, PRLHR, FEZF1-AS1, PRAF2, CIBAR2, WDR73, TMEM17, MIR3911, SNAP47-AS1, FAM27C, TCEAL2, CETN4P, URGCP, AZIN1, PIP4P1, ZNF547, RAB39B, DEFB134,
CCDC28B, SNORD58B, FAM218A, MIR641, SWINGN, SNX18P9, KNCN, GUSBP11, SCARNA22, RANBP2, CETN2, COPE, AMPH, CAMK2N2, PDZD7, ALOX12P2, COPS7B, ZNF584, BUD31, ZNF585B, ZNF211, AJM1, SHANK2-AS2, GOLGA7B-DT, ZNF625,
RET, ZDBF2, LINC01550, STPG4, DYNC2H1, PGBDF, PKMP5, CCDC40, ODAD2, OSGEP, SPIRE2, TSPOAP1, INTS6-AS1, OR11N1P, FAM193A, CYP4F24P, EID3, TAS2R19, SLC38A8, ARL3, ANKRD11, OTUD6B-AS1, RGPD1, TRAPPC12, HTR5BP,
PHF21B, ROGDI, FREY1, GATD1, FBXW4P1, TVP23B, ASB3, MTND4P32, COQ4, AGAP4, MIR137HG, CGB3, ATP6V0A1, RUNDC3A, LINC00626, SMC1B, OR7A5, RPL13P5, TASOR2, SORCS3-AS1, CCDC183-AS1, OR3A2, TMEM114, MED12L, PCDHB9,
ARL6IP4, IRAK1BP1, C6orf163, MIR381HG, ARHGEF7-AS2, PFN4, KLHL17, CABIN1, CDH18, MCMDC2, CA8, EIF4G3, GABRB3, ELOB, WDR24, ENPP7P2, LRBA, DISP3, FAM161A, RIBC1, RALGPS1, TAS2R15P, COX7B2, ZNF175, VTI1BP1,
ZNF446, ARL2BPP10, RP1L1, GSTO2, ATP6V1G1P4, MTOR, VSX1, USP30, DDIT3, GABARAPL3, C19orf25, DPY19L3, FBXW9, COA5, MYL10, FAM220BP, COL2A1, CAPRIN2, CDR1, MIR212, CHGA, MIR1302-3, ZNF428, RBM22P2, YKT6,
ATCAY, ODAD4, SYT7, DEFB119, TUSC3, SRA1, CLASRP, ATP6AP1, GAGE12J, B4GALT7, INO80C, SIRAL2, WBP2NL, SYT4, TLCD3B, NRSN1, DYNC2LI1, CABCOCO1, BEGAIN, RASAL2-AS1, COPRS, PSMG1, DBIL5P2, CAPSL, GGA1,
SYT14, ARCN1, SMIM26, HMGN2, SCAF1, CTC-338M12.4, ATP11A-AS1, EFCAB6-AS1, FZD9, TENM1, FAM133A, ACTL6B, LMF2, DUSP28, NDUFA6-DT, LRRTM3, MAP1LC3A, CTBP2P1, ABHD18, ING5, YRDC, HMGN3, FAM184A, CACNA1B, CNOT7,
DNAL1, IMPA1P1, PIGP, ZBED8L, BPTF, KCNC2, HAP1, RNFT2, MARCHF4, TAF9, RNF121, PPP1R17, PCDHA1, FGF12-AS3, AMER3, NSMCE3, PLSCR5, RPS3AP15, PAGR1, ADGRB3, CFAP251, NKAP, CCDC92, TEX46, HSPA14,
SLX4IP, BCAS2P2, CRELD1, KCTD6, TEX26, JPH4, KYAT1, HLA-P, TRIM60P17, NSUN5P2, MKS1, ANKRD17, SNAP25-AS1, MMP24OS, CMTR1, GLE1, CHKB, RPL36AP48, HEXD, PPIAP2, DRC10, ZBTB41, MEIG1, VN1R108P, OLA1P1,
VPS9D1, DIPK1B, WDR18, ANKH, SUGT1P2, PAGE1, MON2, MIR744, CLIC1P1, CAPN10-DT, MAN1B1, ARMS2, FBRSL1, MTMR7, AK7, PLEKHG5, ELMOD1, FAM90A2P, KIF3B, RPS26P55, MAPK11, HSDL1, SPATS2, PI4KA, YWHAH-AS1,
CCDC106, ERC2, OR4A40P, UBTFL2, SLC60A2, SNX25P1, FAM86JP, EIF4BP4, REEP2, UCHL1, INA, ZNF329, ZNF567, SPMIP3, BLTP2, BMS1P7, STOX2, LINC00184, CLDN6, FAM226A, CYB5D1, CYB561, MIR578, VMA12, SCN3A,
NIM1K, GABRB1, CPSF1, RGS9, TSGA10, RPL5P12, CFAP161, OR4A46P, PROKR1, DLEC1, RPL23AP67, LMTK3, AIPL1, G6PC3, CIMIP2A, PMS2P5, ANAPC13, RBMX2P3, C1orf56, AGPAT4, LY6H, CROCCP3, ATP5PBP5, TMEM60, RIPPLY2,
ZNF687, LDOC1, CAMKK1, AMZ2P1, ZNF599, ZNF19, DNAAF8, ZC2HC1C, RLBP1, GET4, ZNF165, ZSCAN18, ANTKMT, ZNF252P, GPRIN1, ME3, PLAG1, NCOA6, ZRANB3, GDAP1L1, ZNF398, DRC3, POLR2C, THOP1, TVP23CP1,
BRSK1, BCL7B, TCTA, FOXI3, SEPTIN7P2, VWA5A, KLHL7-DT, ATM, NYAP2, SPTBN4, APEH, C10orf67, LRRC37A5P, INTS6, SRSF12, KCNQ2, ZMYND8, ZC3H11B, C22orf42, EML6, PRORSD1P, MYT1, HMGB1P16, RIBC2, ENDOV,
BPIFA1, TIMELESS, RHOT2, ZSWIM7, LINC02901, ZNF382, AMT, ZNF239, TSPAN13, MPP2, ST8SIA3, RPL7L1P5, TTC19, MBLAC1, PDE6D, FOXN3P1, SCG3, TMEM232, SNX18P24, CFAP58, RAB40C, KNDC1, TEKTIP1, TCTN2, CSTP1,
BUD23, HMGB3P22, TAF13P2, CHPF, SACK1C-AS1, RPL21P54, ZNF569, EEF1E1, ECE2, SLC45A1, KIAA1586, VPS35L, SLC25A2, LETMD1, PRRC2A, SDAD1P1, USF2, MAGED4B, CCP110, FOXK2, KLF3P1, POLR2J, NBPF3, RPAIN, ERAS,
SYNE4, TMEM67, PGAP1, CCDC184, RAC3, GRIP1, SSC4D, CHORDC1, PNMA6A, KIF1A, HEXA-AS1, MAPT-AS1, GNAT2, PSMC5, LCA5L, HMGCLL1, GTF2F1, ZNF594, MIR3180-4, SH2B1, ARIH2, SNHG33, ZNF605, PNKP, DYNLL1P1,
NELL2, DLK1, EYA1, VPS41, KIAA0319, LIN28B-AS1, NALCN-AS1, WDSUB1, SVOP, SAA3P, LRRC23, CIART, SLC7A4, TMEM94, MIMT1, CCDC144A, DCUN1D2-AS, RPS10P7, FBXO44, MFAP1P1, RGS16, LCN1, ZRANB2-AS1, TENM4, CIRBP,
C17orf75, TMEM120B, CLRN2, USP9Y, ZNF205-AS1, ZNF692, DPY19L2P4, TAF9P3, CEP131, TTC8, ABITRAM, C16orf96, TRIM36, KCNH5, RPL21P122, BMP2KL, GAPDHP39, LMBRD2, DCTN1, VTI1BP2, PNMA8A, SFMBT1, PTPN2P2, UAP1L1, SPINT2,
KBTBD6, ZNG1F, MLLT10P1, TIMM22, MIR635, CCDC57, NME9, C22orf31, AP4S1, PEX6, FBXO10, ZNF189, KIAA0513, RPL7AP7, ENPP7P10, VPS9D1-AS1, SMARCAD1, SNORA84, GPR6, WDR46, ANKRD34C, KBTBD7, WDR35, MYH15, UNC5A
